Organism: Drosophila melanogaster
Source: Alliance of Genome Resources disease annotations
Evidence codes: IEA electronic annotation

Associated genes (1):
- CG2201 (uncharacterized protein): implicated via orthology, IEA based on CHKB (Hsa), Chkb (Mmu)

Disease: megaconial type congenital muscular dystrophy
A congenital muscular dystrophy characterized by autosomal recessive inheritance of early-onset muscle wasting and intellectual disability with enlarged mitochondria that are more prevalent towards the periphery of the fibers that has material basis in homozygous or compound heterozygous mutation in the CHKB gene on chromosome 22q13.
Identifier: DOID:0110632
Synonyms: congenital megaconial myopathy; congenital muscular dystrophy due to phosphatidylcholine biosynthesis defect; congenital muscular dystrophy with mitochondrial structural abnormalities; MDCMC; megaconial congenital muscular dystrophy
Parent terms: is a congenital muscular dystrophy; is a autosomal recessive disease
